autosomal recessive congenital ichthyosis 8
Rattus norvegicus, Rat Genome Database disease ontology annotations

An autosomal recessive congenital ichthyosis characterized by diffuse lamellar ichthyosis, slight facial erythema, hyperkeratosis, orthokeratosis, hypergranulosis, and acanthosis that has material basis in homozygous mutation in the LIPN gene on chromosome 10q23.

Identifier: DOID:0060717
Synonyms: ARCI8; lamellar ichthyosis 4; late-onset lamellar ichthyosis; LI4; LIPN-RELATED CONDITION
Parent terms: is a autosomal recessive congenital ichthyosis
Evidence codes: ISO sequence orthology

Genes annotated directly (1):
- Lipn (lipase, family member N): ISO from OMIM; ISO from ClinVar PMID:25741868
